# ABC-type ferric hydroxamate transporter activity

Organism: Escherichia coli K-12
Source: Gene Ontology annotations
Aspect: molecular function
Evidence codes: IDA direct assay; IEA electronic annotation; NAS non-traceable author statement

Enables the transfer of a solute or solutes from one side of a membrane to the other according to the reaction: ATP + H2O + ferric-hydroxamate(out) = ADP + phosphate + ferric-hydroxamate(in).

Genes annotated directly (1):
- fhuC (Fe(3(+)) hydroxamate ABC transporter ATP binding subunit): enables, IDA PMID:1551849; IDA PMID:34887516; IEA

Complexes and other annotated entities (1):
- Ferric-catecholate outer membrane transporter complex: enables, NAS PMID:2139424

Identifier: GO:0015625
Synonyms: ATP-dependent ferric-hydroxamate transmembrane transporter activity; ferric-hydroxamate-transporting ATPase activity
Parent terms: is a iron chelate transmembrane transporter activity; is a ABC-type transporter activity
